# GOBP_T_HELPER_2_CELL_DIFFERENTIATION

Organism: Homo sapiens
Source: MSigDB 2026.2.Hs, GO biological process

T-helper 2 cell differentiation

Members (14):
RARA, GATA3, PRKCZ, MEN1, BATF, NLRP3, SOCS5, ANXA1, TNFSF4, CD86, ASCL2, MYB, KMT2A, IL18

Exact source: GO:0045064
